PMC8908046-Table 9.docx-0-ABL1 ABL1
Homo sapiens, Enrichr library Rummagene kinases

Study: PMC8908046
Set type: gene sets mined from supplementary tables of open-access papers
Resource: https://rummagene.com/

Genes (26):
- AMER1 (APC membrane recruitment protein 1)
- BLM (BLM RecQ like helicase)
- CARD11 (caspase recruitment domain family member 11)
- CDKN2A (cyclin dependent kinase inhibitor 2A)
- CDKN2B (cyclin dependent kinase inhibitor 2B)
- CHEK2 (checkpoint kinase 2)
- EP300 (EP300 lysine acetyltransferase)
- ERCC1 (ERCC excision repair 1, endonuclease non-catalytic subunit)
- FANCE (FA complementation group E)
- G6PC3 (glucose-6-phosphatase catalytic subunit 3)
- GATA1 (GATA binding protein 1)
- IKZF1 (IKAROS family zinc finger 1)
- KRAS (KRas proto-oncogene, GTPase)
- MAD2L2 (mitotic arrest deficient 2 like 2)
- NHP2 (NHP2 ribonucleoprotein)
- NOTCH1 (notch receptor 1)
- NTRK3 (neurotrophic receptor tyrosine kinase 3)
- PRPF8 (pre-mRNA processing factor 8)
- PRPS1 (phosphoribosyl pyrophosphate synthetase 1)
- RPL27 (ribosomal protein L27)
- RPS26 (ribosomal protein S26)
- RPS26P11 (ribosomal protein S26 pseudogene 11)
- SF1 (splicing factor 1)
- SF3B1 (splicing factor 3b subunit 1)
- TRAF3 (TNF receptor associated factor 3)
- ZBTB7A (zinc finger and BTB domain containing 7A)
